# hsa-miR-181a-5p (part 2 of 3)

Organism: Homo sapiens
Source: DIANA-TarBase v9

Targets supported by HITS-CLIP, continued:
PCDHA8, PCDHAC1, PCDHAC2, PCDHB12, PCDHB2, PCDHB4, PCDHGA1, PCDHGA10, PCDHGA11, PCDHGA2, PCDHGA3, PCDHGA4, PCDHGA5, PCDHGA6, PCDHGA7, PCDHGA8, PCDHGA9, PCDHGB1, PCDHGB2, PCDHGB3, PCDHGB4, PCDHGB5, PCDHGB6, PCDHGB7, PCDHGC3,
PCDHGC4, PCDHGC5, PCF11, PCGF2, PCGF3, PCGF5, PCGF6, PCID2, PCIF1, PCLO, PCM1, PCMT1, PCNT, PCNX1, PCNX2, PCNX3, PCNX4, PCSK1, PCSK2, PCSK5, PCYOX1, PCYOX1L, PCYT1B, PDAP1, PDCD6,
PDCD6IP, PDCD7, PDCL3, PDE10A, PDE1A, PDE1B, PDE2A, PDE3A, PDE3B, PDE4DIP, PDE5A, PDE8A, PDGFRA, PDGFRB, PDHB, PDHX, PDIA5, PDK1, PDK3, PDK4, PDLIM1, PDS5A, PDS5B, PDZD2, PDZD8,
PDZRN3, PEAK1, PECAM1, PEDS1, PEDS1-UBE2V1, PEG3, PELI1, PER3, PERP, PET117, PEX11B, PEX19, PEX26, PEX5L, PFAS, PFDN4, PFKFB2, PFKFB3, PFKFB4, PFKL, PFKM, PFKP, PGAP1, PGAP4, PGBD1,
PGLS, PGM2L1, PGS1, PHACTR1, PHACTR2, PHC2, PHF12, PHF19, PHF20, PHF6, PHKA1, PHKA2, PHKB, PHLDB1, PHLDB2, PHLPP1, PHLPP2, PHPT1, PHTF2, PHYKPL, PI15, PI4K2A, PIAS2, PIAS4, PIBF1,
PICALM, PIGA, PIGG, PIGM, PIGR, PIGS, PIGV, PIGW, PIGY, PIK3C2B, PIK3C3, PIK3CA, PIK3CB, PIK3IP1, PIK3R1, PIK3R4, PIKFYVE, PIMREG, PINK1, PINX1, PIP4K2A, PIP4K2B, PIP4K2C, PIP4P2, PITPNB,
PITPNC1, PITPNM2, PITRM1, PKDCC, PKHD1, PKNOX2, PKP2, PKP4, PLA2G15, PLA2G4A, PLA2G6, PLA2R1, PLAAT3, PLAC8, PLAGL1, PLAT, PLAUR, PLBD2, PLCB1, PLCD4, PLCH1, PLCL1, PLD1, PLD6, PLEKHA2,
PLEKHA3, PLEKHA5, PLEKHG1, PLEKHG3, PLEKHG5, PLEKHH1, PLEKHM3, PLK4, PLP1, PLPP1, PLPPR4, PLRG1, PLS3, PLXNA1, PLXNA2, PLXNA4, PLXNB1, PLXNB2, PLXNC1, PLXND1, PM20D2, PMAIP1, PMF1-BGLAP, PMP2, PMPCB,
PMS1, PMVK, PNLIP, PNLIPRP1, PNMA8A, PNO1, PNP, PNPLA2, PNPLA6, PNPT1, POC1B, PODXL, POFUT3, POGK, POGLUT3, POLD2, POLG, POLG2, POLK, POLM, POLR1B, POLR1C, POLR2D, POLR2K, POLR2M,
POLR3A, POLR3B, POLR3C, POLR3E, POLR3G, POLRMT, POMK, POP1, PORCN, POSTN, POU2F2, POU3F3, POU3F4, POU5F2, POU6F2, PPARA, PPARD, PPARG, PPARGC1B, PPFIA1, PPIG, PPIL1, PPIL2, PPM1A, PPM1E,
PPM1G, PPM1K, PPM1L, PPP1R12B, PPP1R12C, PPP1R13L, PPP1R17, PPP1R18, PPP1R2, PPP1R21, PPP1R37, PPP1R3B, PPP1R3C, PPP1R3D, PPP1R3E, PPP1R8, PPP1R9A, PPP2R2C, PPP2R2D, PPP2R3C, PPP2R5D, PPP3CA, PPP3CB, PPP3CC, PPP4R3A,
PPP4R3B, PPP4R4, PPP5C, PPP6C, PPP6R3, PRAG1, PRDM10, PRDM16, PRDM4, PRDX2, PRDX6, PRELID3A, PREP, PREPL, PREX1, PRICKLE1, PRICKLE2, PRICKLE3, PRIMA1, PRKACA, PRKACB, PRKAR1A, PRKCB, PRKCE, PRKCH,
PRKG1, PRKX, PRMT1, PRMT2, PRMT2IP, PRMT3, PRMT5, PRMT9, PRORP, PROX1, PRP4K, PRPF38B, PRPF39, PRPF4, PRPF40A, PRPS1, PRPS2, PRR11, PRR12, PRR5, PRRC2B, PRRG3, PRRT1, PRSS3, PRTFDC1,
PRUNE2, PRXL2B, PRXL2C, PSAT1, PSD2, PSEN1, PSG1, PSG2, PSMA7, PSMB2, PSMB7, PSMC2, PSMC3, PSMD1, PSMD10, PSMD12, PSMD14, PSMD2, PSMD3, PSME3IP1, PSME4, PTBP2, PTCD3, PTCHD1, PTER,
PTGER4, PTGES3L-AARSD1, PTGR1, PTK2, PTK2B, PTN, PTP4A2, PTPN1, PTPN12, PTPN13, PTPN23, PTPN4, PTPN5, PTPN9, PTPRA, PTPRB, PTPRD, PTPRE, PTPRG, PTPRJ, PTPRM, PTPRO, PTPRQ, PTPRR, PTPRT,
PTPRU, PTX3, PURG, PUS3, PUS7, PUS7L, PWP1, PWWP2B, PXDN, PXK, PYGB, PYURF, QRICH1, QSOX2, QTMAN, QTRT1, R3HDM2, RAB11B, RAB12, RAB21, RAB29, RAB2A, RAB30, RAB34, RAB35,
RAB37, RAB38, RAB39B, RAB3A, RAB3C, RAB3GAP1, RAB3IP, RAB40B, RAB4B-EGLN2, RAB6D, RAB8B, RAB9B, RABGAP1, RABGAP1L, RABGEF1, RABGGTB, RABL6, RAC1, RACK1, RAD17, RAD18, RAD23B, RAD51AP1, RAD54L2, RAI1,
RAI14, RALA, RALGAPA1, RALGAPA2, RALGAPB, RALGPS1, RALGPS2, RALYL, RANBP10, RANBP17, RANBP3, RANBP6, RAP1A, RAPGEF4, RAPGEF5, RASA1, RASA2, RASA3, RASAL1, RASGRF2, RASSF1, RB1, RBBP4, RBCK1, RBFOX2,
RBIS, RBM24, RBM25, RBM27-POU4F3, RBM28, RBM33, RBM34, RBM4, RBM43, RBMS3, RBMXL1, RBPJ, RBPMS, RBPMS2, RC3H2, RCAN2, RCBTB1, RCC1L, RCL1, RCOR1, RCOR3, RDH10, RDH11, REC8, RECK,
REEP1, REEP3, RELB, RELCH, RELN, REPS2, RER1, RETSAT, REV3L, RFC5, RFFL, RFK, RFTN2, RFX3, RFXAP, RGL1, RGL2, RGMA, RGN, RGPD6, RGS17, RGS2, RGS20, RGS4, RHEB,
RHNO1, RHOBTB1, RHOBTB3, RHOQ, RHOT1, RICTOR, RIGI, RILPL1, RIMBP2, RIMS1, RIMS2, RIOK2, RIOX1, RLIG1, RMND5B, RNASEL, RNF114, RNF115, RNF128, RNF138, RNF14, RNF144B, RNF152, RNF168, RNF180,
RNF182, RNF213, RNF214, RNF217, RNF24, RNF44, RNF7, RNFT1, RNGTT, RNMT, RNPEP, RNPS1, ROBO1, ROCK1, ROCK2, ROR1, RP2, RPAP3, RPGR, RPL12, RPL23A, RPL31, RPL32, RPL36AL, RPL37A,
RPLP1, RPP40, RPS10-NUDT3, RPS28, RPS6KA6, RRAGA, RRAGB, RRAGC, RRM2, RRM2B, RRP12, RRP15, RRP8, RRS1, RSBN1, RSC1A1, RSL24D1, RSPRY1, RSRP1, RTCA, RTL10, RTL5, RTN1, RUBCN, RUFY2,
RUFY3, RUNDC3B, RUNX1T1, RWDD4, RXRB, RXYLT1, RYR2, RYR3, S100A16, S100B, S100PBP, SAA2, SAA2-SAA4, SACK1G, SACS, SALL4, SAMD10, SAMD12, SAMD9L, SAMHD1, SAMM50, SAP18, SAP30, SAR1A, SAR1B,
SAV1, SAXO6, SAYSD1, SBDS, SBF2, SCAF8, SCAI, SCAMP1, SCAMP5, SCAPER, SCD5, SCFD1, SCG3, SCG5, SCHIP1, SCML2, SCN1A, SCN2A, SCN3A, SCN3B, SCN4B, SCN8A, SCN9A, SCNN1A, SCO1,
SCOC, SCP2, SCPEP1, SCYL2, SDC3, SDCBP, SDF2L1, SDK2, SEC14L1, SEC14L5, SEC22A, SEC22B, SEC23A, SEC24A, SEC24B, SEC24D, SEC31A, SEC31B, SEC61A2, SEC61B, SECISBP2, SECISBP2L, SEH1L, SEL1L, SELENBP1,
SEMA3B, SEMA3C, SEMA3D, SEMA4A, SEMA4F, SEMA4G, SEMA5A, SEMA6A, SEMA6B, SENP5, SENP6, SENP7, SEPHS1, SEPHS2, SEPT5-GP1BB, SEPTIN3, SEPTIN5, SEPTIN6, SERAC1, SERGEF, SERP1, SERP2, SERPINA3, SERTAD1, SERTAD4,
SERTM1, SESN2, SET, SETD3, SETDB1, SEZ6L, SEZ6L2, SF3A3, SFMBT1, SFT2D1, SGCB, SGIP1, SGK1, SGK3, SGO1, SGO2, SGPP1, SGSM2, SGTB, SH3BP5, SH3D19, SH3GL1, SH3GL2, SH3KBP1, SH3PXD2A,
SHANK2, SHC3, SHE, SHISAL1, SHLD1, SHLD2, SHMT1, SHQ1, SHROOM2, SIAH2, SIDT2, SIGLEC9, SIK2, SIKE1, SIL1, SINHCAF, SIPA1L1, SIPA1L2, SIRAL2, SIRPA, SIRT6, SIX4, SKA2, SKI, SKIC8,
SKIL, SKP1, SKP2, SLA, SLAIN1, SLBP, SLC10A5, SLC10A7, SLC11A2, SLC12A2, SLC12A4, SLC12A5, SLC16A1, SLC16A14, SLC17A5, SLC1A1, SLC1A2, SLC1A4, SLC1A5, SLC24A2, SLC25A1, SLC25A10, SLC25A13, SLC25A17, SLC25A19,
SLC25A27, SLC25A3, SLC25A43, SLC25A44, SLC26A11, SLC26A2, SLC26A6, SLC29A1, SLC2A13, SLC2A4RG, SLC30A4, SLC30A6, SLC30A9, SLC31A1, SLC32A1, SLC33A1, SLC35B3, SLC35G2, SLC36A4, SLC37A1, SLC38A1, SLC38A6, SLC38A9, SLC39A13, SLC40A1,
SLC41A3, SLC43A3, SLC44A5, SLC45A1, SLC49A4, SLC4A10, SLC4A7, SLC4A8, SLC5A3, SLC6A1, SLC6A11, SLC6A12, SLC6A17, SLC6A6, SLC71A1, SLC7A1, SLC7A14, SLC7A2, SLC7A4, SLC8A1, SLC9A3, SLC9A8, SLC9B2, SLC9D1, SLCO1A2,
SLCO1C1, SLF1, SLFN13, SLIT1, SLIT2, SLITRK4, SLMAP, SLN, SLX4, SMAD1, SMAD3, SMAD4, SMAD7, SMAD9, SMAP1, SMARCA2, SMARCA5, SMARCB1, SMARCC1, SMARCD1, SMC2, SMC6, SMG5, SMG6, SMG7,
SMIM13, SMIM14, SMIM17, SMIM3, SMN1, SMN2, SMOC1, SMOC2, SMPDL3A, SMURF1, SMYD1, SMYD4, SMYD5, SNAP91, SNAPC3, SNAPIN, SNCA, SNN, SNPH, SNRNP27, SNTG1, SNX10, SNX13, SNX16, SNX17,
SNX2, SNX21, SNX30, SNX4, SNX5, SOAT1, SOCS5, SOD2, SORBS1, SORCS3, SORL1, SORT1, SOS1, SOS2, SOWAHC, SOX11, SOX5, SOX6, SOX7, SP140L, SP2, SP3, SP4, SPAG1, SPAG16,
SPART, SPAST, SPATA18, SPATA2, SPATA20, SPATA6, SPATS2, SPDL1, SPECC1, SPECC1L-ADORA2A, SPG11, SPG21, SPICE1, SPIN1, SPINK2, SPIRE1, SPOCK1, SPOCK2, SPOCK3, SPON1, SPOP, SPPL2A, SPRING1, SPRYD3, SPRYD4,
SPSB1, SPTB, SPTBN1, SPTLC3, SPTSSB, SRBD1, SREK1, SRGAP1, SRGAP3, SRL, SRP54, SRP9, SRRD, SRRM2, SRRM4, SRRT, SRSF3, SRSF5, SRSF8, SS18L1, SS18L2, SSTR2, ST13, ST14, ST18,
ST3GAL1, ST3GAL5, ST6GALNAC3, ST6GALNAC5, ST7, ST7L, ST8SIA2, ST8SIA3, ST8SIA5, STAG1, STAM2, STAMBP, STAMBPL1, STARD13, STARD8, STAT3, STAT5B, STAU2, STC1, STEAP4, STIL, STING1, STK16, STK17B, STK3,
STK38, STK38L, STK39, STK4, STMN2, STOM, STON2, STRBP, STRN, STRN3, STX16, STX16-NPEPL1, STX17, STX2, STX7, STXBP4, STXBP5, STXBP5L, STYX, STYXL2, SUDS3, SULT4A1, SUMF2, SUMO1, SUN1,
SUOX, SUPT20H, SUPT5H, SUSD1, SUSD5, SUSD6, SUV39H1, SUV39H2, SUZ12, SV2B, SVEP1, SVOP, SYDE2, SYNE2, SYNE3, SYNGAP1, SYNJ1, SYNJ2BP, SYNPR, SYS1-DBNDD2, SYT1, SYT11, SYT14, SYT16, SYT17,
SYT4, SYT7, SYTL2, SYTL5, SZT2, TAB2, TAB3, TACSTD2, TADA2A, TAF11, TAF13, TAF4, TAF5, TAF9B, TAFA1, TAFA2, TAGLN, TAGLN3, TAMALIN, TANC2, TARBP1, TARBP2, TAS2R20, TASOR, TBC1D1,
TBC1D14, TBC1D15, TBC1D22B, TBC1D23, TBC1D31, TBC1D32, TBC1D7, TBC1D8B, TBC1D9, TBCE, TBCK, TBK1, TBL1X, TBR1, TBX3, TC2N, TCAF1, TCAIM, TCEA1, TCEA2, TCEA3, TCEAL7, TCF25, TCFL5, TCIM,
TCP1, TCP11L2, TCTN2, TDG, TDP2, TDRD7, TDRD9, TEAD1, TEC, TECPR2, TEDC1, TEF, TENM1, TENM2, TENM3, TENM4, TENT5D, TEP1, TES, TET2, TEX2, TEX30, TF, TFAP2C, TFDP2,
TFEB, TFPI2, TGDS, TGFB2, TGFBI, TGOLN2, THADA, THAP2, THBS3, THEM4, THEMIS, THNSL1, THOC5, THOC6, THOC7, THRAP3, THRB, THSD1, THSD4, THSD7B, THUMPD2, THUMPD3, TIA1, TIAL1, TIAM1,
TIE1, TIFA, TIGD6, TIMM10, TIMM13, TIMMDC1, TIMP2, TIPARP, TIPRL, TJP1, TLCD3A, TLCD4, TLCD5, TLE4, TLK1, TLK2, TLN2, TLNRD1, TLR3, TLR4, TM2D2, TM6SF1, TM7SF3, TM9SF2, TMBIM1,
TMC6, TMCC3, TMED7, TMED8, TMEM109, TMEM116, TMEM130, TMEM131, TMEM131L, TMEM132B, TMEM144, TMEM145, TMEM147, TMEM154, TMEM164, TMEM167A, TMEM168, TMEM181, TMEM185B, TMEM196, TMEM200C, TMEM203, TMEM245, TMEM248, TMEM263,
TMEM267, TMEM273, TMEM35B, TMEM39A, TMEM41B, TMEM47, TMEM59, TMEM59L, TMEM60, TMEM63A, TMEM65, TMEM67, TMEM87A, TMEM87B, TMEM91, TMEM92, TMLHE, TMOD1, TMOD2, TMT1A, TMT1B, TMTC1, TMTC3, TMX1, TMX2,
TMX2-CTNND1, TMX3, TNC, TNFAIP3, TNFRSF1A, TNFSF12-TNFSF13, TNFSF13, TNIK, TNKS2, TNPO3, TNR, TNS1, TNS2, TNS3, TOGARAM1, TOM1L1, TOMM34, TOMM40L, TOP3A, TOPBP1, TOX, TOX4, TP53BP1, TP53INP1, TP53RK,
TP63, TPBG, TPP1, TPP2, TPRG1L, TPT1, TPTE, TRA2B, TRAF3, TRAF6, TRAM1, TRANK1, TRAPPC10, TRAPPC11, TRAPPC13, TRAPPC14, TRAPPC2, TRAPPC2B, TRERF1, TRIAP1, TRIB1, TRIB2, TRIL, TRIM23, TRIM25,
TRIM27, TRIM28, TRIM3, TRIM32, TRIM33, TRIM35, TRIM36, TRIM37, TRIM39, TRIM67, TRIM71, TRIO, TRIOBP, TRIP12, TRIP13, TRIP6, TRMT10A, TRMT11, TRMT6, TRMT61B, TRNP1, TROAP, TRPC1, TRPC4AP, TRPC5,
TRPM3, TRPS1, TSC1, TSC2, TSC22D1, TSEN2, TSKU, TSNAX, TSPAN1, TSPAN18, TSPAN7, TSPAN8, TSPOAP1, TSPYL2, TTBK2, TTC13, TTC17, TTC21B, TTC27, TTC28, TTC38, TTC39B, TTC9, TTLL11, TTLL5,
TTLL7, TTN, TTYH1, TUBA8, TUBD1, TUBG2, TUBGCP2, TUBGCP4, TUBGCP6, TUG1, TUT4, TUT7, TWSG1, TXN, TXNDC17, TXNDC9, TYSND1, TYW5, U2SURP, UACA, UAP1, UBA3, UBA52, UBA6, UBAC1,
UBAP2L, UBASH3B, UBC, UBE2A, UBE2D1, UBE2E1, UBE2J1, UBE2L3, UBE2M, UBE2N, UBE2QL1, UBE2V1, UBE3B, UBE4A, UBE4B, UBL3, UBQLN2, UBQLN4, UBR2, UBTD2, UCHL1, UEVLD, UGCG, UGDH, UGGT1,
UGGT2, UGT8, UHRF2, UIMC1, ULK2, UMOD, UMPS, UNC13A, UNC13B, UNC13C, UNC5A, UNC5B, UNC5D, UNC80, UNK, UQCRB, UQCRC1, UQCRFS1, UQCRH, URB1, USO1, USP1, USP10, USP11, USP12,
USP16, USP18, USP19, USP2, USP20, USP24, USP25, USP3, USP30, USP31, USP32, USP36, USP38, USP44, USP45, USP46, USP48, USP49, USP5, USP53, USP54, USP8, UTP14C, UTP20, UTP25,
UTRN, UVRAG, UVSSA, UXS1, UXT, VAMP4, VAMP8, VASH2, VASN, VAT1L, VCAM1, VCAN, VCP, VDAC1, VDAC3, VEGFA, VEGFC, VEZF1, VIP, VIPR1, VLDLR, VMP1, VPS13A, VPS13B, VPS13D,
VPS25, VPS26A, VPS33A, VPS33B, VPS35, VPS37A, VPS37B, VPS39, VPS53, VPS54, VPS8, VRK2, VSTM2A, VTI1B, VWC2L, VWF, WAC, WASF3, WASHC3, WASHC4, WASHC5, WASL, WDFY3, WDHD1, WDPCP,
WDR1, WDR11, WDR17, WDR19, WDR3, WDR35, WDR44, WDR45B, WDR47, WDR7, WDR75, WFS1, WHAMM, WIF1, WIPF1, WIPF2, WIPF3, WLS, WNK3, WNT10B, WNT2B, WNT5A, WNT9A, WRNIP1, WSB2,
WSCD1, WSCD2, WWC2, WWC3, WWP2, WWTR1, XIRP2, XKR4, XKR8, XPNPEP1, XPNPEP3, XPO5, XRN2, YAF2, YAP1, YBX3, YEATS4, YIPF4, YIPF6, YLPM1, YME1L1, YPEL1, YPEL2, YPEL5, YTHDC2,
YTHDF1, YTHDF2, YWHAH, YY1, YY1AP1, ZBED4, ZBTB1, ZBTB11, ZBTB14, ZBTB16, ZBTB18, ZBTB21, ZBTB24, ZBTB26, ZBTB33, ZBTB37, ZBTB39, ZBTB47, ZBTB48, ZBTB49, ZBTB8B, ZBTB9, ZC3H11A, ZC3H11B, ZC3H15,
ZC3H6, ZC3H7A, ZC3HC1, ZCCHC18, ZCRB1, ZDHHC1, ZDHHC17, ZDHHC21, ZDHHC23, ZDHHC4, ZEB2, ZFAND4, ZFC3H1, ZFHX2, ZFHX3, ZFHX4, ZFP1, ZFP14, ZFP2, ZFP28, ZFP3, ZFP36, ZFP37, ZFP82, ZFP91,
ZFR, ZFX, ZFY, ZFYVE1, ZFYVE16, ZFYVE9, ZGRF1, ZHX1, ZHX2, ZKSCAN4, ZKSCAN5, ZKSCAN8, ZKSCAN8P1, ZMAT1, ZMYM2, ZMYM4, ZMYM5, ZMYM6, ZMYND11, ZNF100, ZNF114, ZNF132, ZNF133, ZNF141, ZNF154,
ZNF157, ZNF165, ZNF17, ZNF175, ZNF177, ZNF181, ZNF189, ZNF195, ZNF200, ZNF207, ZNF211, ZNF212, ZNF214, ZNF221, ZNF222, ZNF23, ZNF230, ZNF234, ZNF236, ZNF251, ZNF254, ZNF256, ZNF260, ZNF263, ZNF264,
ZNF274, ZNF275, ZNF276, ZNF280B, ZNF280C, ZNF280D, ZNF285, ZNF287, ZNF300, ZNF302, ZNF304, ZNF32, ZNF326, ZNF329, ZNF334, ZNF337, ZNF34, ZNF35, ZNF354A, ZNF354B, ZNF354C, ZNF365, ZNF382, ZNF407, ZNF415,
ZNF416, ZNF418, ZNF420, ZNF428, ZNF433, ZNF436, ZNF441, ZNF442, ZNF445, ZNF449, ZNF461, ZNF462, ZNF471, ZNF48, ZNF485, ZNF487, ZNF493, ZNF501, ZNF502, ZNF506, ZNF511, ZNF512, ZNF514, ZNF521, ZNF527,
ZNF528, ZNF536, ZNF548, ZNF554, ZNF555, ZNF559-ZNF177, ZNF566, ZNF57, ZNF570, ZNF572, ZNF574, ZNF579, ZNF583, ZNF584, ZNF595, ZNF605, ZNF610, ZNF611, ZNF613, ZNF616, ZNF618, ZNF619, ZNF620, ZNF623, ZNF624,
ZNF625, ZNF625-ZNF20, ZNF626, ZNF644, ZNF646, ZNF649, ZNF654, ZNF662, ZNF667, ZNF670, ZNF671, ZNF674, ZNF676, ZNF677, ZNF682, ZNF691, ZNF697, ZNF699, ZNF708, ZNF716, ZNF718, ZNF722, ZNF727, ZNF729, ZNF736,
ZNF737, ZNF738, ZNF740, ZNF750, ZNF75A, ZNF766, ZNF79, ZNF790, ZNF793, ZNF799, ZNF8, ZNF808, ZNF813, ZNF816, ZNF816-ZNF321P, ZNF827, ZNF836, ZNF84, ZNF841, ZNF845, ZNF852, ZNF860, ZNF875, ZNF879, ZNF880,
ZNF883, ZNF888, ZNF99, ZNHIT1, ZNRF1, ZNRF3, ZRANB1, ZRANB3, ZSCAN12, ZSCAN20, ZSCAN23, ZSCAN25, ZSCAN26, ZSCAN30, ZSCAN31, ZSCAN9, ZSWIM1, ZSWIM6, ZYX, ZZEF1

Targets supported by HITS-CLIP, Immunohistochemistry, Luciferase Reporter Assay, PAR-CLIP, qPCR (1):
- E2F5 (E2F transcription factor 5)

Targets supported by HITS-CLIP, Luciferase Reporter Assay (5):
NLK, PGR, RGS5, RNF2, TIMP3

Targets supported by HITS-CLIP, Luciferase Reporter Assay, PAR-CLIP (5):
FLT1, HIPK2, ATM, KAT2B, RAP1B

Targets supported by HITS-CLIP, Luciferase Reporter Assay, PAR-CLIP, Western Blot (2):
MET, SIRT1

Targets supported by HITS-CLIP, Luciferase Reporter Assay, PAR-CLIP, Western Blot, qCLASH (1):
PLAU

Targets supported by HITS-CLIP, Luciferase Reporter Assay, PAR-CLIP, Western Blot, qPCR (1):
MCL1

Targets supported by HITS-CLIP, Luciferase Reporter Assay, PAR-CLIP, qCLASH (1):
- DDIT4 (DNA damage inducible transcript 4)

Targets supported by HITS-CLIP, Microarrays (44):
- ANKRD13C (ankyrin repeat domain 13C)
- ARL6IP6 (ARF like GTPase 6 interacting protein 6)
- BAG2 (BAG cochaperone 2)
- CHL1 (cell adhesion molecule L1 like)
- CNST (consortin, connexin sorting protein)
- COL27A1 (collagen type XXVII alpha 1 chain)
- DNAJC7 (DnaJ heat shock protein family (Hsp40) member C7)
- ENAH (ENAH actin regulator)
- EPHA5 (EPH receptor A5)
- FRA10AC1 (FRA10A associated CGG repeat 1)
- FXYD6 (FXYD domain containing ion transport regulator 6)
- HERC3 (HECT and RLD domain containing E3 ubiquitin protein ligase 3)
- HEY2 (hes related family bHLH transcription factor with YRPW motif 2)
- IDI1 (isopentenyl-diphosphate delta isomerase 1)
- IDS (iduronate 2-sulfatase)
- IFT38 (intraflagellar transport 38)
- INCENP (inner centromere protein)
- INTS3 (integrator complex subunit 3)
- KBTBD3 (kelch repeat and BTB domain containing 3)
- LPGAT1 (lysophosphatidylglycerol acyltransferase 1)
- LRRN3 (leucine rich repeat neuronal 3)
- MAGT1 (magnesium transporter 1)
- MOB3B (MOB kinase activator 3B)
- MRPS14 (mitochondrial ribosomal protein S14)
- MTMR12 (myotubularin related protein 12)
- ORMDL2 (ORMDL sphingolipid biosynthesis regulator 2)
- PFDN6 (prefoldin subunit 6)
- PLA2G4C (phospholipase A2 group IVC)
- PLXDC2 (plexin domain containing 2)
- PPIP5K2 (diphosphoinositol pentakisphosphate kinase 2)
- PRLR (prolactin receptor)
- PTGS2 (prostaglandin-endoperoxide synthase 2)
- PTPRZ1 (protein tyrosine phosphatase receptor type Z1)
- RAB6B (RAB6B, member RAS oncogene family)
- SLC25A32 (solute carrier family 25 member 32)
- SNAI2 (snail family transcriptional repressor 2)
- SRPK2 (SRSF protein kinase 2)
- TMEM135 (transmembrane protein 135)
- TMEM14A (transmembrane protein 14A)
- TRMT2B (tRNA methyltransferase 2B)
- TUSC1 (tumor suppressor candidate 1)
- ZNF25 (zinc finger protein 25)
- ZNF510 (zinc finger protein 510)
- ZNF558 (zinc finger protein 558)

Targets supported by HITS-CLIP, Microarrays, PAR-CLIP (33):
PRDX3, AIRIM, SLC7A11, C2CD5, ZNF652, KATNBL1, SYPL1, ZNF594, ATP6V0E1, HMGB2, OTUD1, TAF2, SACM1L, ARL2BP, LYSMD3, CDC73, CLIP1, RLF, CCNG1, ZNF426, NUDT12, ZNF562, TRIM2, LMNB1, FBXO34,
BRMS1L, PNRC2, CD46, KCTD3, KIF3B, SMCHD1, USP28, APP

Targets supported by HITS-CLIP, Microarrays, PAR-CLIP, qCLASH (5):
ARF6 COPS2 DNAAF5 METAP1 ZNF12

Targets supported by HITS-CLIP, Microarrays, qCLASH (1):
- DPYSL2 (dihydropyrimidinase like 2)

Targets supported by HITS-CLIP, PAR-CLIP (1538):
ABCA2, ABCC3, ABHD18, ABHD2, ABRACL, ACAP2, ACBD6, ACSL3, ACSL4, ACTB, ACTN4, ACTR2, ACTR3, ACVR1C, ACVR2A, ACVR2B, ADAM11, ADAM17, ADAR, ADCY9, ADD1, ADGRB1, ADGRF1, ADGRG2, ADGRL1,
ADK, ADNP, ADO, ADSS2, AFF4, AFTPH, AGAP1, AGO2, AGO3, AHCY, AHNAK, AHNAK2, AK3, AKAP10, AKAP11, ALDH9A1, ALG2, ALG8, ALS2, AMD1, ANAPC7, ANKFY1, ANKRD12, ANKRD28, ANKRD33B,
ANKRD44, ANKRD46, ANKRD50, ANO10, ANXA11, AP1G1, AP2A1, AP2B1, AP2M1, AP3D1, APLP2, APPBP2, ARB2A, ARCN1, ARF1, ARF3, ARHGAP11A, ARHGAP18, ARHGAP5, ARHGEF3, ARID1B, ARID2, ARID3A, ARIH2, ARK2N,
ARL5A, ARL6IP1, ARL8A, ARL8B, ARMC8, ARMCX5-GPRASP2, ARPC5, ARRB2, ASAP2, ASH1L, ASNS, ASPHD1, ASXL2, ATF6, ATF7IP, ATG13, ATG4D, ATL2, ATOSA, ATP11C, ATP1A1, ATP1B1, ATP2A2, ATP5F1A, ATP5IF1,
ATP8A1, ATRX, ATXN7L3B, AUP1, AVL9, B4GALT5, BACE2, BAG6, BAZ1A, BAZ1B, BAZ2A, BAZ2B, BCAM, BCAP29, BCL2L1, BCL2L2, BCL9, BCL9L, BCLAF1, BDP1, BICD2, BIRC5, BLOC1S6, BLTP2, BLTP3B,
BLVRA, BMI1, BMP2, BNC2, BPNT1, BPNT2, BPTF, BRCA1, BRCA2, BRD1, BRD3, BRD4, BRPF3, BRWD1, BSDC1, BTBD10, BTBD9, BTG2, BTG3, BUB3, C18orf54, C19orf12, C1QBP, C5orf22, C6orf62,
CACUL1, CACYBP, CAD, CALCRL, CALHM5, CALM1, CALM2, CALM3, CALU, CAMSAP1, CAMSAP2, CAMTA2, CAND1, CANT1, CANX, CAP1, CAPN7, CAPRIN1, CAPRIN2, CAPS2, CAPZA1, CASP7, CBX3, CCAR2, CCDC126,
CCDC47, CCDC88A, CCNB1, CCNC, CCNF, CCNJ, CCNL1, CCNQ, CCNT1, CCT5, CCT7, CD109, CD2AP, CD2BP2, CD4, CDC20, CDC42, CDC6, CDCA4, CDIPT, CDK17, CDK2, CDK5RAP1, CDK6, CDKN1A,
CDKN2AIP, CDS2, CDYL2, CEBPG, CELF1, CELSR2, CELSR3, CENPF, CENPO, CEP350, CERCAM, CFAP20, CFL2, CHD1, CHD2, CHD3, CHD4, CHD7, CHD9, CHERP, CHMP2B, CHMP3, CHMP7, CHN1, CHP1,
CHST3, CHTF8, CHUK, CIAO1, CILK1, CISH, CKAP2, CLASP1, CLEC16A, CLIC4, CLINT1, CLPB, CLPX, CLSTN1, CLUH, CMAS, CMC2, CMC4, CMIP, CMTR2, CMYA5, CNBP, CNIH1, CNOT1, CNOT6,
COA4, COBL, COG3, COG5, COIL, COL12A1, COL6A1, COPB1, COPS4, COQ8A, COX10, COX11, COX7C, CPD, CPEB4, CPSF6, CPT1A, CPT1B, CREB1, CREBBP, CREBRF, CRKL, CSDE1, CSE1L, CSF1,
CSNK1A1, CSNK1G3, CTC1, CTCF, CTDSP2, CTDSPL, CTDSPL2, CTNNB1, CTNND1, CTSA, CTTN, CTTNBP2NL, CUL1, CUL5, CUL7, CXCL5, CXorf38, CYP4X1, CYRIB, DAD1, DAG1, DBF4, DCP2, DCPH1, DDA1,
DDHD1, DDI2, DDX17, DDX18, DDX24, DDX39A, DDX39B, DDX5, DDX6, DENND1A, DENND1B, DENND5A, DERL1, DGAT1, DGCR2, DGCR8, DGKE, DHX33, DHX38, DHX40, DIAPH1, DICER1, DIDO1, DIP2B, DIRAS3,
DIS3, DIXDC1, DKK1, DLG5, DNAJA1, DNAJA2, DNAJA4, DNAJB12, DNAJC13, DNAJC3, DNMT1, DNTTIP2, DOCK3, DPAGT1, DPH2, DPP9, DPY19L1, DSEL, DSG2, DSP, DSTN, DSTYK, DTL, DYNC1H1, DYNC1LI2,
DYNLL2, E2F7, EAPP, EDC4, EDIL3, EED, EEF1G, EEIG1, EFCAB14, EGR1, EI24, EID1, EIF1, EIF2S3B, EIF3D, EIF3E, EIF3F, EIF3I, EIF4A2, EIF4G2, EIF5, ELAVL1, ELF3, ELOVL5, ELP4,
EMC1, ENDOD1, ENO1, ENPP4, ENSG00000111780, ENSG00000250644, ENSG00000260272, ENSG00000282988, ENSG00000285404, ENTPD4, ENTPD6, ENTPD7, ENY2, EP300, EPB41, EPB41L4A, EPC2, EPDR1, EPHA2, EPS8, ERBIN, ERC1, ERF, ERGIC3, ERH,
ERLEC1, ESD, ESRP2, ETF1, ETNK1, ETS1, ETV6, EXO1, EXOSC6, EXT2, FAM219A, FAM222B, FAP, FAR1, FARP2, FARSB, FASN, FASTKD1, FASTKD5, FAT1, FBL, FBN1, FBXL17, FBXO11, FBXO28,
FBXO33, FBXO45, FBXO5, FBXW2, FERMT1, FGD4, FGD6, FHIP1B, FHOD1, FKBP1A, FKBP1C, FLOT2, FMNL2, FNBP1L, FNBP4, FNDC3B, FNIP1, FNIP2, FOS, FOXK1, FOXK2, FOXM1, FOXN2, FOXN3, FOXO3,
FOXP1, FOXRED2, FSD1L, FSTL1, FSTL5, FTO, FUBP3, FUCA1, FUNDC1, G3BP1, G3BP2, GABRG2, GALNT2, GALNT3, GANAB, GAPVD1, GAR1, GATA2, GATAD2B, GATC, GFM1, GGNBP2, GHITM, GIT1, GLCCI1,
GLRX2, GLYR1, GMFB, GNA13, GNPNAT1, GNPTAB, GNS, GOLGA1, GOLGA4, GOLGB1, GORASP2, GOT1, GPAT4, GPATCH4, GPD1L, GPD2, GPRC5A, GPRC5B, GPT2, GPX4, GRAMD1B, GREB1L, GRINA, GRK3, GSDMD,
GSKIP, GSTCD, GUCY1A2, H1-0, H2AZ2, H4C14, H4C2, HACL1, HBP1, HCFC1, HDIP1, HDLBP, HECTD1, HELB, HELLS, HELZ2, HERC2, HERC4, HERPUD1, HEXIM1, HIC2, HIF1A, HIPK1, HIVEP3, HK1,
HLA-A, HLA-E, HMBOX1, HMBS, HMG20B, HNRNPH2, HNRNPH3, HNRNPLL, HNRNPUL1, HOXA11, HOXC8, HSD17B12, HSDL2, HSP90B1, HSPA12A, HSPA4, HSPA4L, HSPA9, HSPB1, HSPH1, HUWE1, HYCC2, IARS1, IARS2, ICMT,
IDH1, IFFO2, IFI44L, IFRD1, IFT74, IGF1R, IGF2BP3, IGF2R, IGFBP4, IKZF5, IL10RB, IL1A, IL2RB, ILDR2, ILF3, INO80, INO80D, INPP4A, INSIG1, INSR, IPO5, IPO7, IQSEC2, IRS1, ISCA2,
ITGA4, ITGB5, ITPR1, ITPR3, ITPRID2, IVD, IVNS1ABP, JADE1, JADE2, JAG2, JARID2, JKAMP, JPH1, JUP, KARS1, KAT2A, KAT7, KBTBD2, KBTBD7, KCMF1, KCTD16, KCTD20, KDM2A, KDM5A, KDM5B,
KDSR, KEAP1, KIAA0232, KIAA0513, KIAA1217, KIAA1671, KIF14, KIF1C, KIF20A, KIF21A, KIF2A, KIF2C, KIF3C, KIFAP3, KITLG, KLF11, KLHDC10, KLHDC8B, KLHL11, KLHL15, KLHL3, KLHL42, KLHL5, KMT2A, KMT2B,
KMT2D, KMT5B, KNL1, KPNA1, KPNA3, KPNA5, KPNA6, KRAS, KRIT1, KRTCAP2, KTN1, L1CAM, LAMB1, LAMP2, LARP1, LARP4, LARP4B, LARS1, LAS1L, LASP1, LATS1, LBR, LCLAT1, LCOR, LCORL,
LCP1, LDHB, LDLR, LEMD3, LGALSL, LHX9, LIF, LIN54, LIN7C, LIPT1, LLPH, LMX1B, LNPEP, LNX2, LOC128125822, LPP, LRIG2, LRP10, LRP6, LRPPRC, LRRC57, LRRC58, LRRC8D, LSM11, LTAP1,
LTBP4, LTN1, LTV1, LUC7L, LUC7L2, LYPLA2, LZTS2, MACROH2A1, MAF1, MAFB, MALT1, MAML2, MAP1B, MAP2K6, MAP2K7, MAP3K10, MAP3K4, MAP3K9, MAP4, MAP4K5, MAPK13, MAPK14, MAPKAP1, MARCHF6, MARCKS,
MARCKSL1, MARK2, MARK3, MAT2A, MAVS, MBD4, MBD5, MBNL1, MBTPS1, MCUR1, MDH1, MDH2, MDM2, MED13, MED25, MED26, MED8, MEF2A, MEGF9, METRN, METTL23, METTL2A, METTL2B, MFHAS1, MFN2,
MGA, MGAT2, MID2, MIDEAS, MIEF1, MIER1, MIER3, MIGA2, MIMS1, MIOS, MKLN1, MKNK2, MKRN1, MLLT6, MNT, MOGS, MORC3, MPDZ, MPRIP, MRPL10, MRPL38, MRPL39, MRPL42, MRPS18B, MSANTD4,
MSH6, MSI1, MSI2, MSL2, MT-ND6, MTCH1, MTCL2, MTDH, MTF1, MTHFD1, MTHFD1L, MTHFD2, MTMR9, MTPN, MTREX, MTUS1, MTX3, MYB, MYBBP1A, MYLIP, MYO9B, N4BP2, NAA50, NACC1, NACC2,
NANP, NAP1L1, NAPB, NCAPG2, NCBP2, NCOA2, NCOR2, NDST1, NDUFA7, NDUFAB1, NDUFS5, NEDD4L, NEK7, NELFB, NELL2, NEMP1, NET1, NEURL1B, NF2, NFE2L1, NFIB, NFIX, NFYB, NHLRC2, NHP2,
NIBAN2, NIF3L1, NIFK, NIN, NIPA1, NKTR, NMT1, NOAZFP, NOM1, NOP2, NOP56, NPC1, NPM1, NQO1, NQO2, NR1D2, NR2C1, NR3C1, NRBP1, NRGN, NRIP1, NRP1, NSD1, NSD2, NSD3,
NSF, NSUN2, NUDT21, NUDT3, NUDT5, NUFIP2, NUMA1, NUP153, NUP188, NUP205, NUP88, NXF1, OAF, ODC1, ODF2, ORMDL1, OSBPL2, OSBPL3, OSTC, OSTM1, OTUD7B, OTULIN, P3H1, PABPC4, PAF1,
PAICS, PAIP2, PAK2, PAK6, PANK2, PARVB, PCBP2, PCDHA9, PCDHGA12, PCNP, PDCD11, PDCD4, PDE4B, PDE7A, PDIA6, PDIK1L, PDK2, PDPK1, PDPR, PDXK, PEBP1, PEF1, PEG10, PER2, PGAP3,
PGGT1B, PGPEP1, PGRMC2, PHACTR4, PHAF1, PHB1, PHC3, PHF10, PHF13, PHF14, PHF20L1, PHF3, PHGDH, PHIP, PHRF1, PI4KB, PIAS1, PIAS3, PIEZO1, PIK3R3, PIK3R6, PJA2, PKN2, PLAA, PLCG1,
PLEC, PLEKHA1, PLEKHM1, PLIN4, PLOD2, PMEPA1, PMF1, PNMA1, PNN, POFUT1, POGZ, POLE, POLR1A, POLR2B, POLR3K, POM121C, PPAT, PPM1D, PPP1CB, PPP1R15A, PPP1R15B, PPP2CA, PPP2CB, PPP2R1A, PPP2R1B,
PPP2R2A, PPP2R5C, PPP2R5E, PPP3R1, PPP4R1, PPP4R2, PPT1, PPTC7, PRDM1, PRDM15, PRDX5, PRELID3B, PRKAR2A, PRKCD, PRKCSH, PRKD3, PRKDC, PRKRA, PROSER1, PRRC1, PRRC2C, PRTG, PSAP, PSD3, PSMA2,
PSMA4, PSMB3, PSMD6, PTAR1, PTBP1, PTCH1, PTGES2, PTGFRN, PTPMT1, PTPN14, PTPRF, PTPRK, PUM2, PURB, PYGL, PYGO1, QKI, QSER1, RAB10, RAB11FIP2, RAB14, RAB1A, RAB1B, RAB22A, RAB3GAP2,
RAB4A, RAB5A, RAB5IF, RAB6A, RABEP1, RABL3, RACGAP1, RAD21, RAD50, RAD51C, RAF1, RALBP1, RAN, RANGAP1, RAP2A, RASSF2, RB1CC1, RBAK, RBBP5, RBBP6, RBBP7, RBM12, RBM12B, RBM17, RBM18,
RBM27, RBM3, RBM39, RBM47, RBMS1, RBX1, RC3H1, RCAN3, RCN1, REEP4, REEP5, REL, RELA, REPIN1, RERE, RESF1, REXO1, RFC1, RFC2, RFT1, RGP1, RGS16, RHBDD1, RHOB, RHOBTB2,
RHOG, RIC1, RIC8A, RIF1, RIMOC1, RIMS3, RIN2, RIOX2, RIPK1, RITA1, RMND5A, RNASEH1, RNASEH2B, RNF10, RNF103, RNF11, RNF139, RNF141, RNF146, RNF19A, RNF5, RNF8, RO60, RPL13A, RPL22L1,
RPL37, RPL5, RPLP0, RPN1, RPN2, RPP25L, RPRD1A, RPS15A, RPS27A, RPS3, RPS5, RPS6KA4, RPS6KC1, RPTOR, RRM1, RSBN1L, RSF1, RTCB, RTF1, RTKN2, RTN3, RTTN, RUSC1, RUVBL2, RYBP
